# gastric adenocarcinoma cell

Organism: Homo sapiens
Source: Harmonizome dataset TISSUES Text-mining Tissue Protein Expression Evidence Scores
Set type: tissue
Association: protein-tissue associations from automated text-mining of biomedical literature
Measurement: association by text-mining

A cell of any of a group of common stomach cancers, usually located in the antrum; it may present as a bulky mass with central ulceration invading the wall, a mass that narrows the antral lumen, a polypoid lesion, or a tumor that spreads superficially over the mucosal surface. It is common in Japan, Chile, Iceland, and Finland but the incidence is decreasing in North America and elsewhere. There may be links to certain dietary substances such as nitrosamines and benzpyrene. (BRENDA Tissue and Enzyme Source Ontology, BTO_0000036)

Genes (227):
MET, CDH1, TP53, TMC1, CASP3, BAX, ANXA5, AKT1, ZBTB8A, CDX2, MMP9, CCND1, SKP2, PDIA2, GAST, BIRC5, TMEM97, CDKN1A, CCNB1, ABCG2, SUN5, FASLG, ABCB1, DRAM1, BCL2L12,
ARHGAP4, LAMC2, CASP9, EGFR, TYMP, SERPINI1, DDX42, RCC2, ING4, SLC7A5P2, MMP2, TAP2, TGFB1, PTGS2, ATP1B1, ZKSCAN1, TNFSF10, MYCT1, TNFAIP1, ZEB2, NEK8, MUC2, ARAP3, PCNA, PARP1,
FN1, ZNF23, ZEB1, GKN2, CDK2, VEGFC, CD164, CTSE, ADAM29, PIK3R1, CDX1, TFF1, DAPK2, BCL2L1, HMX2, ERBB2, ING5, MLH1, RUNX3, MUC6, HGF, RASSF1, PTEN, MUC1, MYC,
CDKN1B, HSPD1, DNAJB9, PINX1, TRIM25, ATF4, CXCL8, SMAD2, TIMP2, CEACAM6, TERT, CCT5, BANF2, VEGFD, YBX1, LZTS1, TFF2, ZNF148, CD44, CDC25A, TMX1, CASP8, PIK3R3, MUC5B, RNASEH1,
TXNL1, KIF4A, GPC3, DKK3, SND1, CDK7, NAGA, POLR1H, DPYD, JUN, CDKN2A, SRC, SMAD3, REG4, GKN1, PPIC, AQP3, TFF3, VEGFA, CDC25C, DAPK1, HLTF, SCGB3A1, ILK, ITGA3,
RAD17, FAM120A, CDK6, HSP90B1, SLC25A6, KLK1, LDLRAD4, IGHV3-30, BCL2L2, CCNE1, BAMBI, MMP14, TIAL1, CCR4, CDCP1, DNTT, PML, MMP7, HRAS, PDGFB, SMAD4, SLBP, USP7, CXCL12, CD74,
GRK2, ROCK1P1, FGFR2, FAP, NQO1, VLDLR, FSCN3, SMAD7, DNPH1, IGF2BP1, HMGA2, ABCC3, PRDX6, FSCN2, ST3GAL3, TSPAN1, PPARG, ZFP36L1, ITGB1, CCN1, IL17RC, MARVELD2, CLDN18, CD34, TSPAN8,
ROCK1, KAT2B, CCK, FLT1, HSPA4, CDH17, TPR, CCKBR, LGALS7B, CLIC1, CCN2, SCGB2A2, BECN1, CDK1, MTOR, AK2, CTNNB1, HBEGF, IL1A, TGFBR2, BCL2, CCNH, TYMS, LAMB3, FLOT2,
CAPN10, ZNF501, ZNF629, ZNF763, ZNF569, CTTN, CHFR, TXN2, NDST1, THBS1, CREM, CEACAM1, ING1, CXCR4, ZNF44, IL24, TIMP1, ITGA6, RPS6KB1, PRDM2, ARID1A, IL4R, ESM1, IL11, BMI1,
STAT1, SULF1
